focal segmental glomerulosclerosis 8
Drosophila melanogaster, Alliance of Genome Resources disease annotations

A focal segmental glomerulosclerosis that has material basis in an autosomal dominant mutation of the ANLN gene on chromosome 7p14.2.

Identifier: DOID:0111133
Synonyms: ANLN-related condition; FSGS8
Parent terms: is a autosomal dominant disease; is a focal segmental glomerulosclerosis
Evidence codes: IEA electronic annotation

Associated genes (2):
- CG30183 (uncharacterized protein): implicated via orthology, IEA based on ANLN (Hsa)
- scra (scraps): implicated via orthology, IEA based on ANLN (Hsa)
